nuclear type mitochondrial complex I deficiency 27
Xenopus laevis, Alliance of Genome Resources disease annotations

A nuclear type mitochondrial complex I deficiency that has material basis in homozygous or compound heterozygous mutation in the MTFMT gene on chromosome 15q22.31.

Identifier: DOID:0112090
Synonyms: MC1DN27
Parent terms: is a autosomal recessive disease; is a nuclear type mitochondrial complex I deficiency
Evidence codes: IEA electronic annotation

Associated genes (1):
- mtfmt.L (mitochondrial methionyl-tRNA formyltransferase L homeolog): implicated via orthology, IEA based on MTFMT (Hsa)
